# fructokinase activity

Organism: Drosophila melanogaster
Source: Gene Ontology annotations
Aspect: molecular function
Evidence codes: IBA biological aspect of ancestor; IDA direct assay; IEA electronic annotation; ISS sequence or structural similarity

Catalysis of the reaction: ATP + D-fructose = ADP + D-fructose 6-phosphate.

Genes annotated directly (3):
- Hex-A (Hexokinase A): enables, IDA PMID:6768723; IBA; IEA
- Hex-C (Hexokinase C): enables, IDA PMID:6768723; IBA; IEA
- Hex-t2 (Hexokinase testis 2): enables, ISS; IEA

Identifier: GO:0008865
Parent terms: is a hexokinase activity
